Organism: Caenorhabditis elegans
Source: Alliance of Genome Resources disease annotations
Evidence codes: IEA electronic annotation

Associated genes (1):
- pbs-2 (Proteasome subunit beta): implicated via orthology, IEA based on PSMB10 (Hsa)

Disease: immunodeficiency 121
A severe combined immunodeficiency that is characterized by T-, B-, NK+/- severe combined immunodeficiency associated with failure to thrive, erythrodermia, diarrhea, and alopecia and that has material basis in heterozygous mutation in the PSMB10 gene on chromosome 16q22.
Identifier: DOID:0061087
Synonyms: IMD121; immunodeficiency 121 with autoinflammation
Parent terms: is a autosomal dominant disease; is a severe combined immunodeficiency
